Organism: Mus musculus
Source: Mouse Genome Informatics, Mammalian Phenotype annotations of single-gene genotypes

Genes whose perturbation gives this phenotype (19):
- Fras1 (Fraser extracellular matrix complex subunit 1): Fras1<tm1Chpk>/Fras1<tm1Chpk> PMID:15623520
- Tcf21 (transcription factor 21): Tcf21<tm1Jrt>/Tcf21<tm1Jrt> PMID:10572052
- Dhcr7 (7-dehydrocholesterol reductase): Dhcr7<tm1Gst>/Dhcr7<tm1Gst> PMID:15005800
- Vangl2 (VANGL planar cell polarity 2): Vangl2<Lp>/Vangl2<Lp> PMID:20223754
- Lmo7 (LIM domain only 7): Lmo7<tm1Miyo>/Lmo7<tm1Miyo> PMID:19215226
- Runx3 (runt related transcription factor 3): Runx3<tm1Yg>/Runx3<tm1Yg> PMID:14765120
- Adam17 (a disintegrin and metallopeptidase domain 17): Adam17<tm1Imx>/Adam17<tm1Imx> PMID:11254358
- Nubp1 (nucleotide binding protein 1): Nubp1<m1Nisw>/Nubp1<m1Nisw> PMID:23028652
- Celsr1 (cadherin, EGF LAG seven-pass G-type receptor 1): Celsr1<Crsh>/Celsr1<Crsh> PMID:20223754
- Nkx2-1 (NK2 homeobox 1): Nkx2-1<tm1Shk>/Nkx2-1<tm1Shk> PMID:10208743
- Tab1 (TGF-beta activated kinase 1/MAP3K7 binding protein 1): Tab1<tm1Geny>/Tab1<tm1Geny> PMID:12464436
- cab (cardiac abnormality): cab/cab PMID:478289
- Grem1 (gremlin 1, DAN family BMP antagonist): Grem1<tm1Azun>/Grem1<tm1Azun> PMID:15201225
- Crb3 (crumbs family member 3): Crb3<tm1.2Lprs>/Crb3<tm1.2Lprs> PMID:26631503
- Hpse (heparanase): Hpse<tm1.2Mdh>/Hpse<tm1.2Mdh> PMID:24532362
- Clca1 (chloride channel accessory 1): Clca1<tm1.1Lex>/Clca1<tm1.1Lex> PMID:16645179
- Phip (pleckstrin homology domain interacting protein): Phip<Gt(RRJ571)Byg>/Phip<Gt(RRJ571)Byg> PMID:20816727
- Neurod1 (neurogenic differentiation 1): Neurod1<tm1Mjts>/Neurod1<tm1Mjts> PMID:18339630
- Fstl1 (follistatin-like 1): Fstl1<tm1.1Ning>/Fstl1<tm1.1Ning> PMID:21482757

Further genes annotated to more specific terms (86):
Abca12, Abca3, Ace2, Adamtsl2, Adgrf5, Ank3, Ascl1, Atg101, Atp23, Bid, Bloc1s6, Bmper, Cav1, Cby1, Ccn2, Cdkn2c, Cebpa, Cited2, Cldn18, Copa, Crh, Cyp1a2, Dpp4, Egfr, Emb,
Epas1, Errfi1, Fbn1, Gli2, Golga2, Gpr4, Gyg1, Hbegf, Hes1, Hgsnat, Hikeshi, Hnrnpa3, Hopx, Hoxa5, Hps1, Hsd11b1, Hspa5, Ifi27l2a, Igf1, Itga3, Lamp3, Lhx4, Lipa, Lox, Lrrk2,
Lyst, Lyz2, Mapk6, Mcrip1, Mmp14, Nabp2, Ndst1, Nedd4l, Nfib, Nkx2-9, Nos3, Npc1, Npc2, Nr3c1, Pam, Pdpn, Prdx6, Ptges3, Pthlh, Pura, Rab38, Rcn3, Robo1, S1pr3, Sftpb,
Sftpc, Sftpd, Snx5, Spag17, Tgfb3, Thbs1, Tmem38b, Trip11, Trps1, Wfdc2, Wnt7b

Phenotype: abnormal lung epithelium morphology
any structural anomaly of the epithelial layer of the lung
Identifier: MP:0006382
Parent terms: is a abnormal lung morphology; is a abnormal respiratory epithelium morphology
Child terms with annotated genes: abnormal bronchioalveolar stem cell morphology (1); pulmonary epithelial necrosis (3); abnormal bronchiole epithelium morphology (18); abnormal pulmonary alveolus epithelium morphology (68); abnormal pulmonary neuroendocrine body morphology (4); abnormal bronchus epithelium morphology (12)
